Organism: Homo sapiens
Source: GenCC gene-disease validity submissions

Genes (1):
- TRPV4 (transient receptor potential cation channel subfamily V member 4): strong (autosomal dominant, Labcorp Genetics (formerly Invitae)) PMID:606071 PMID:12682323; supportive (autosomal dominant, Orphanet) PMID:20301462

Disease: Charcot-Marie-Tooth disease axonal type 2C
Identifier: MONDO:0011633
